Organism: Drosophila melanogaster
Source: FlyEnrichr library GO Cellular Component 2018
Set type: genes annotated to a Gene Ontology cellular component

Genes (111):
CG32564, dnd, ringer, Klp54D, Tao, mud, Map205, cana, twe, CG18190, cos, betaTub85D, Klp68D, dgt5, Axs, chb, cmet, Patronin, Golgin97, Moe, TTLL3A, Mgtor, mei-38, kat-60L1, Efhc1,
Septin4, pav, betaTub60D, CG15306, pnut, betaTub65B, TTLL3B, Gas8, nudE, awd, sle, Klp59C, Spindly, CG2955, ncd, Cam, spas, shi, Septin5, Klp59D, tum, Mps1, Klp67A, CG32371, Klp31E,
nuf, Khc, dgt2, Asator, Kif3C, jvl, mad2, fzy, Eb1, dgt6, alphaTub85E, Rab11, dgt4, fzr, gammaTub23C, CycB, CG32318, CG7794, Klp10A, Mst27D, kst, asp, gammaTub37C, CG34417, betaTub97EF,
Lk6, alphaTub84D, atl, alphaTub84B, betaTub56D, Septin1, wake, Septin2, toc, Jupiter, Khc-73, Chro, alphaTub67C, rod, Klp98A, fbl, futsch, shot, Kif19A, nod, unc-104, aurB, polo, CG14535, mars,
ens, sub, Klp61F, wac, spdi, neb, DCX-EMAP, Klp64D, ssp3, CG11584, Klp3A

Set: microtubule cytoskeleton (GO:0015630)
